Compound: ESOXYBUTYNIN
Species: Homo sapiens
Database: DGIdb

Targets (4):
- CYP1A2 (cytochrome P450 family 1 subfamily A member 2): DTC
- CYP2C19 (cytochrome P450 family 2 subfamily C member 19): DTC
- CYP2D6 (cytochrome P450 family 2 subfamily D member 6 (gene/pseudogene)): DTC
- CYP3A4 (cytochrome P450 family 3 subfamily A member 4): DTC
